Organism: Danio rerio
Source: Alliance of Genome Resources disease annotations
Evidence codes: IEA electronic annotation

Associated genes (1):
- cdin1 (CDAN1 interacting nuclease 1): implicated via orthology, IEA based on CDIN1 (Hsa)

Disease: congenital dyserythropoietic anemia type Ib
A congenital dyserythropoietic anemia type I that has material basis in homozygous or compound heterozygous mutation in the C15ORF41 gene on chromosome 15q14.
Identifier: DOID:0111397
Synonyms: CDAN1B; CDA, type Ib; CDIN1-RELATED CONDITION; CONGENITAL DYSERYTHROPOIETIC ANEMIA TYPE TYPE 1B
Parent terms: is a autosomal recessive disease; is a congenital dyserythropoietic anemia type I
